microRNA set: GO0016651 oxidoreductase activity acting on nadh or nadph
Species: Homo sapiens
Database: miEAA, miRWalk GO mature

microRNAs (1):
hsa-miR-186-3p
